Organism: Candida albicans SC5314
Source: Gene Ontology annotations
Aspect: molecular function
Evidence codes: IEA electronic annotation

Genes annotated directly (3):
- ADE12 (adenylosuccinate synthase): enables, IEA
- CAALFM_CR03440WA (uncharacterized protein): enables, IEA
- CAALFM_CR03590CA (DNA 5'-adenosine monophosphate hydrolase): enables, IEA

GO term: GMP binding
Binding to GMP, guanosine monophosphate.
Identifier: GO:0019002
Parent terms: is a guanyl ribonucleotide binding; is a anion binding
